Organism: Homo sapiens
Source: ChEA3 tissue library, brain
Content: genes co-expressed with the factor in samples of this tissue

Co-expressed genes (300):
RP11-483E23.9, DUTP7, RP11-453E17.4, SSBP2, MRPL42, TEX26, PLEKHA5, GDAP2, HMGB3P7, LINS1, LCLAT1, EIF4E, SH2D3A, ASB3, RO60, RP11-33B1.1, SRSF3, PDS5B, LSM5, RP11-386I23.1, CSNK1A1, SRSF10, STRN3, EYS, HTN1,
RP11-28O3.1, HELLS, RP11-153M7.3, THUMPD1, RP11-307A17.2, SHISAL2A, NANOG, PDE6A, PHIP, ARF6, LCOR, RP11-90D4.4, TMEM33, CTD-2554C21.2, ANKLE1, TCF23, RP5-1000K24.2, TOB1, LDHAL6CP, ZNF891, EPPIN, SACK1F, MAPK1IP1L, CENPUP2, ARID2,
RP11-749H20.3, WTAP, G6PC1, CYSLTR1, ALPK1, TMEM41B, ZNF101, YTHDF2, RP11-167P22.4, GGT6, ZNF286A, STMN1, TOR1AIP2, LRRC74B, TMEM236, PHAX, MTPAP, SKINT1L, NIBAN3, MDM4, IKZF3, ZNF714, ZMYM5, SPATA6L, ARHGAP15,
FAM76A, CSTF1, C5AR2, CA5A, NUGGC, F2RL3, EFCAB5, GGNBP1, H3-3B, ZNF665, AP002962.1, CCL28, FCAR, ZNF121, TNFRSF9, ZNF570, CASP2, PTBP2, OR6M2P, ATP5MFP6, SAG, PPP1CB, SRSF6, HTN3, ANKRD10,
AGO3, PARP15, HELB, WEE1, TMSB15A, ZBTB8B, POC1B, SUMO1, ZNF426, DNAH3, HNRNPR, RP11-568K15.1, NXNL2, TECRL, CEP57, REXO1L1P, NCAPG, KCNA7, SLC30A7, EFCAB3, SLC5A1, SCIN, RP4-635E18.9, FANCD2, BAG4,
MRE11, CFAP107, TEX9, DELEC1, MPHOSPH9, TNRC6B, CFAP69, CLEC4E, LYG1, ANP32E, ZNF788P, GALR1, WNK3, XKR5, TERF1, ZNF814, CTCFL, ZNF451, THOC2, SLC25A45, SKIDA1, ZNF568, TSPAN6, PAN3, DCLRE1C,
TMEM154, HERC2P5, NUDT19, OLA1P3, BARD1, CENPL, GSTA4, PKD1L2, CD180, CNOT9, GCSAML, OCLN, HERC2P8, HMGB2, DYNAP, CYP4F8, MMS22L, EYA3, MCOLN3, FFAR2, AF186192.5, TRAPPC2, LSM12, SUMO2, ZNF224,
TTF1, NFIA, CNOT2, CRLF3, AL365202.1, ZNF829, SLC19A3, KCNK6, CKS2, CENPK, PCDHB1, HCAR1, MYLK3, SRP9, LRRC57, TOGARAM2, AC008565.1, IAH1, ZNF286B, L2HGDH, H2AZ1, C4orf36, RP11-493G17.4, PRDM5, PGGT1B,
C4BPB, RP11-10O17.1, CEP83, PARD6B, ZNF716, SPC24, HNRNPA1P54, MYOM3, ORC4, IQCF3, DHX36, TRA2A, MCTP2, ZNF627, LINC02898, TMEM212, USP3, GSDMA, ZNF638, HMGN2, UGT2A1, DDX3P1, ADH4, ZC3H11D, CNKSR3,
C6orf62, PSMC6, ZNF383, RP1-76C18.1, PTGIR, MORC4, GUSBP2, DLEU1, ZNF791, C6orf132, MIER1, GCNT3, TXNL4B, RP11-169L17.3, C18orf54, SKA1, PSMD14, CAPZA1, EIF2S3, POTEC, CA5B, RBL1, SLC5A5, SYT14, ZNF83,
SET, IL12RB1, TRIM72, PSMA3, PAPOLA, RP11-229P13.2, TIGD1, KYNU, SNX2, KLRD1, ZNF480, CLEC7A, CEP162, WDPCP, PAFAH1B2, CRACR2A, ZNF284, ZDHHC15, MROH2B, RP11-515E23.1, RP11-295P9.2, CYB5R5, APOBEC3G, AFG2A, SNRPG,
OR7D2, TLK1, HYAL4, FBXO24, CARMIL1, PRDM14, RP11-455G16.1, ETNK1, RP11-1023L17.1, KIN, SERPINA10, CEP112, TRIM73, CCNC, MTATP6P13, SLC9A4, FCRL2, SFT2D2, SOX4, HMGB1, USHBP1, RP11-153I24.5, TRIM38, RNF217, ALG11

Transcription factor: ZNF595 (zinc finger protein 595)
